GO term: mitochondrial [4Fe-4S] assembly complex
Species: Arabidopsis thaliana
Database: Gene Ontology annotations
Description: A protein complex capable of condensing two 2Fe-2S clusters into one 4Fe-4S center in mitochondria. In S. cerevisiae, it consists of Isa1 and Isa2. In humans it consists of ISCA1 and ISCA2. Additional proteins may be present.
Identifier: GO:0120510
Synonyms: ISA complex
Parent terms: is a mitochondrial protein-containing complex; is a iron-sulfur cluster assembly complex
Aspect: cellular component
Evidence codes: IEA electronic annotation

Genes annotated directly (1):
- AT5G03905 (Iron-sulfur cluster biosynthesis family protein): part of, IEA
